Cerebellar Ataxia
Homo sapiens, Harmonizome dataset HuGE Navigator Gene-Phenotype Associations

A cerebellar disease characterized by ataxia originating in the cerebellum. (Human Disease Ontology, DOID_0050753)

Set type: phenotype
Association: gene-phenotype associations by automated GWAS curation
Measurement: genetic association by text-mining

Genes (22):
ATXN7, NPHP1, FMR1, PDYN, ATXN3, FXN, HTT, SYNE1, TBP, SETX, AHI1, CACNA1A, LMNB1, PPP2R2B, ATXN2, ATXN10, CEP290, ATXN1, SACS, TGM6, ATXN8, PLEKHG4
